Gene list: Top 500 upregulated genes in mouse kidney with SARS-CoV-2 infection (Day 3) from GEO GSE162113
Species: Mus musculus
Database: Enrichr library COVID-19 Related Gene Sets 2021
Study: GSE162113
Set type: gene sets from coronavirus studies: infection signatures, host interactors and screen hits
Resource: https://maayanlab.cloud/covid19/

Genes (399):
A4galt, Aacs, Abca1, Abca6, Abcd4, Abcg1, Abhd15, Acss1, Acss3, Acvr2b, Adamts2, Adamtsl5, Adar, Adcyap1r1, Adgra2, Adgrd1, Afap1, Afap1l2, Aif1, Angptl2, Angptl4, Ankrd12, Ankrd16, Ankrd28, Ano5,
Aox1, Ap4e1, Apoe, Arhgap11a, Arhgef40, Arih2, Art4, Artn, Asah2, Asxl1, Atm, Atoh7, Atp1a2, Axl, Bahcc1, Bbox1, Brca2, Bst2, C1qa, C1qb, C1qc, C3, C4b, C6, Card14,
Cbx7, Ccbe1, Ccdc14, Ccnb2, Cd180, Cd274, Cd300lf, Cd38, Cd72, Cd84, Cdk18, Cdt1, Cenpf, Cep57, Cfh, Cfi, Chaf1a, Chrnb2, Cilp, Cirbp, Ckap2l, Clasp2, Cmklr1, Cmpk2, Cnksr3,
Col14a1, Col15a1, Col1a1, Col1a2, Col5a1, Col5a2, Col6a1, Colec12, Coro1a, Cpeb1, Cpne7, Cpt1a, Cpxm1, Creb3l3, Cry2, Ctss, Cx3cr1, Cxcl12, Cxcl14, Cybrd1, Cygb, Cyp1b1, Cyp27b1, Cyp2s1, Dapk2,
Dbp, Dclre1c, Dcn, Ddhd2, Ddr2, Ddx60, Decr2, Dennd2a, Dhrs7, Dhtkd1, Dhx40, Dhx58, Dixdc1, Dkk3, Dnah17, Dock10, Drc10, Dsel, Dtx3l, Dusp9, Efcc1, Efemp2, Eif2ak2, Emilin1, Endou,
Entpd1, Ephx1, Esco2, Esyt1, Etfbkmt, Eva1b, Evi2a, Evpl, Exoc2, F13a1, F2r, Fblim1, Fbln5, Fbn1, Fbxl20, Fgf18, Fgl2, Fitm2, Fmnl1, Fn1, Fnip1, Foxk1, Fzd6, Gas2l3, Gbp3,
Gbp4, Gbp5, Gbp7, Gna14, Gpcpd1, Gpr146, Gsdmd, Gstt2, Hectd1, Helz2, Hemk1, Herc6, Hmmr, Hnf1a, Hnrnpa0, Hnrnpd, Htra3, Icam1, Ifi44, Ifih1, Ifit1, Ifit2, Ifit3, Ifitm3, Ifngr1,
Igf2r, Igfals, Igfbp1, Igsf9, Il10ra, Il33, Inhbb, Insr, Ipo5, Iqce, Irf1, Irf7, Irf8, Irf9, Isg15, Isg20, Itgav, Itih5, Jade2, Kcnb1, Kif2c, Klf1, Klf12, Klhdc8b, Lama2,
Lama3, Lama5, Lamc3, Lbh, Lgals3bp, Lgals9, Lima1, Lnpep, Loxl2, Lrp1, Lrp4, Lrp5, Ly86, Man2a1, Mgp, Micall2, Mki67, Mmrn2, Morn4, Mpeg1, Mpp7, Mreg, Mthfd1l, Mtmr10, Mx1,
Mx2, Mylip, Myo1f, Myoc, N4bp2l1, Naaa, Nampt, Neil2, Nid1, Nlrc5, Nmrk1, Nop53, Nox4, Nptxr, Nr1d2, Oas2, Oas3, Odf2, Olfml1, Osbpl5, Osbpl6, Osmr, P2ry6, Parp10, Parp12,
Parp14, Parp9, Pck2, Pcnt, Pde4d, Pdgfrb, Pdpr, Pdxk, Per3, Pfkfb3, Pggt1b, Piezo1, Pik3ap1, Pitpnc1, Pitpnm2, Plac8, Plekha4, Plekhg6, Plekhm2, Pml, Pnpla2, Pnpla7, Pole, Postn, Pou2f1,
Ppara, Prc1, Prex2, Psmb8, Psmb9, Ptch2, Ptgir, Ptprd, Ptprf, Pxdn, Rab31, Rab36, Rab7b, Racgap1, Ralgapa2, Rarb, Rasa3, Rbm26, Rell1, Rhbdf1, Rigi, Rnase4, Rnf213, Rorc, Rsad1,
Rtp4, Rubcnl, Rundc3a, Samhd1, Scand1, Scarb2, Scn7a, Sdc3, Serinc5, Serping1, Sh2b3, Sh3bp5, Siglec1, Slc22a23, Slc25a34, Slc25a42, Slc26a2, Slc35f3, Slc43a3, Slc5a6, Slc67a2, Slc6a19, Slc6a6, Slc7a9, Slco2b1,
Slfn5, Smad3, Smc5, Smoc2, Snx30, Xdh, Sp100, Sp110, Spata6, St6galnac5, Stat1, Stat2, Stat3, Syne3, Synj2, Synpo2, Synpo2l, Tap1, Tchh, Tex9, Tfcp2, Tgfbi, Tgm1, Thbs4, Themis2,
Tifa, Tjp1, Tlr7, Tlr9, Tmcc3, Tmem245, Tmem87b, Tmprss4, Tnfaip3, Tnfrsf1b, Tnfsf13b, Tnxb, Top2a, Trafd1, Trim24, Trim46, Trim56, Tspan4, Ttc39b, Ttll10, Ttyh3, Txndc16, Uaca, Uba7, Ube2l6,
Upp2, Uri1, Usp18, Usp53, Uvssa, Vamp1, Vcam1, Vstm4, Vwa5a, Wdfy4, Wdr19, Wee1, Wipi1, Xaf1, Xcr1, Xrn1, Xrn2, Zbp1, Zbtb25, Zc3h6, Zc3hav1, Zeb2, Znfx1, Zwilch
